# protein-glutamic acid ligase activity, initiating

Organism: Mus musculus
Source: Gene Ontology annotations
Aspect: molecular function
Evidence codes: EXP inferred from experiment; IEA electronic annotation; ISO sequence orthology

Catalytic reaction: ATP + L-glutamate + L-glutamyl-[protein] = ADP + H+ + L-gamma-glutamyl-L-glutamyl-[protein] + phosphate.

Genes annotated directly (5):
- Ttll11 (tubulin tyrosine ligase-like family, member 11): enables, EXP PMID:17499049; IEA
- Ttll4 (tubulin tyrosine ligase-like family, member 4): enables, EXP PMID:17499049; EXP PMID:20530212; EXP PMID:21074048; EXP PMID:26829768; 1 more
- Ttll5 (tubulin tyrosine ligase-like family, member 5): enables, EXP PMID:17499049; IEA
- Ttll6 (tubulin tyrosine ligase-like family, member 6): enables, EXP PMID:17499049; EXP PMID:32747782; IEA
- Ttll7 (tubulin tyrosine ligase-like family, member 7): enables, EXP PMID:16901895; EXP PMID:17499049; EXP PMID:19152315; IEA; 1 more

Identifier: GO:0106437
Parent terms: is a protein-glutamic acid ligase activity
